Organism: Homo sapiens
Source: Gene Ontology annotations
Aspect: biological process
Evidence codes: IDA direct assay

Genes annotated directly (5):
- NCAPD2 (non-SMC condensin I complex subunit D2): involved in, IDA PMID:17268547
- NCAPG (non-SMC condensin I complex subunit G): involved in, IDA PMID:17268547
- NCAPH (non-SMC condensin I complex subunit H): involved in, IDA PMID:17268547
- SMC2 (structural maintenance of chromosomes 2): involved in, IDA PMID:17268547
- SMC4 (structural maintenance of chromosomes 4): involved in, IDA PMID:17268547

Complexes and other annotated entities (1):
- Condensin I complex: involved in, IDA PMID:17268547

GO term: positive regulation of chromosome condensation
Any process that activates or increases the frequency, rate or extent of chromosome condensation.
Identifier: GO:1905821
Synonyms: positive regulation of eukaryotic chromosome condensation; positive regulation of nuclear chromosome condensation; up regulation of chromosome condensation; up regulation of eukaryotic chromosome condensation; up regulation of nuclear chromosome condensation; up-regulation of chromosome condensation
Parent terms: is a regulation of chromosome condensation; is a positive regulation of chromosome organization
Regulates: positively regulates chromosome condensation
